# adenine

Organism: Homo sapiens
Source: DrugCentral

Targets (5):
- PI4KA (phosphatidylinositol 4-kinase alpha): pKi 4.07; kinase
- PI4KB (phosphatidylinositol 4-kinase beta): pKi 4.07; kinase
- PI4K2A (phosphatidylinositol 4-kinase type 2 alpha): pKi 4.07; kinase
- XDH (xanthine dehydrogenase): pIC50 4.96; enzyme
- PI4K2B (phosphatidylinositol 4-kinase type 2 beta): pKi 4.07; kinase
